Phenotype: sensitive to oxygen
Species: Schizosaccharomyces pombe
Database: PomBase single-locus phenotype annotations
Description: A phenotype observed in the vegetative growth phase of the life cycle in which cells show increased sensitivity to oxygen. Cells stop growing (and may die) at a level of oxygen that allows wild type cells to grow.
Identifier: FYPO:0002016
Synonyms: hypersensitive to oxygen; sensitive to elemental oxygen; sensitive to oxygen during vegetative growth
Parent terms: is a increased sensitivity to chemical during vegetative growth

Genes whose perturbation gives this phenotype (2):
- grx4 (CIA machinery monothiol glutaredoxin Grx4): grx4-C35S (amino_acid_mutation, Not assayed or wild type, cell growth assay) PMID:25806539
- fxn1 (frataxin): fxn1delta (deletion, cell growth assay) PMID:23115244
